# Treacher Collins syndrome

Organism: Homo sapiens
Source: Enrichr library Rare Diseases GeneRIF ARCHS4 Predictions
Set type: genes associated with a disease
Resource: https://www.ncbi.nlm.nih.gov/gene/about-generif

Genes (200):
TMEM201, UBE2S, HASPIN, LAPTM4B, LSM4, DHX37, SNRPB, PES1, DHFR, TIMM13, DNMT1, PHB1, RPL29, MCM2, KHSRP, KHDRBS1, FEN1, U2AF2, NCAPG2, MYBL2, DKC1, RFC3, HNRNPA1, IMPDH2, HSPD1,
RPL36, RNASEH2A, MTHFD1, CBX1, WDR77, TSR1, NOP2, CDC20, TICRR, CHERP, H2AX, IPO5, CAD, STIP1, NME2, CCT7, DDX21, DDX54, E2F1, CTPS1, JPT2, ATIC, PRMT1, MCM7, HCFC1,
SNRPA, CCNB1, HNRNPU, SNRPD3, TRIM28, LARP1, NOB1, WDR4, TUFM, RRS1, ILF3, PKMYT1, FBL, RPL8, RANBP1, SPINDOC, LMNB2, PPIA, RCC1, INCENP, PRCC, GEMIN4, PRPF19, SMPD4, HNRNPAB,
MCM5, TRAP1, STOML2, CHAF1A, RPL27, XRCC6, AHSA1, CCT3, NOLC1, NPM1, GNL3, FTSJ3, HDGF, TPX2, CCNA2, RPS17, IPO4, RRP9, NOP14, GPATCH4, CDCA5, RPL7A, MCM3, TCF3, KPNB1,
EIF3B, ICMT, HEATR1, SF3B3, HNRNPL, PFAS, CCT5, CDC6, KIFC1, PARP1, PPM1G, CKS1B, CDC25A, DHX9, PTBP1, CCT4, RFWD3, VARS1, HNRNPM, RAD54L, ERH, RPL12, WDR5, AHCY, ATAD3A,
UNG, MRPL37, PA2G4, RCC2, HNRNPF, PAICS, HNRNPD, GRWD1, RPS2, LMNB1, SSRP1, SMARCA4, AURKB, FKBP4, RRP1B, CBX2, PLK1, SRM, NCAPH, MRPL11, NUP62, FOXM1, NPM3, KIF4A, FUS,
THOP1, UHRF1, PPRC1, MRPL12, NHP2, URB2, CCT6A, MRTO4, RUVBL1, SERBP1, NUP205, NCAPD2, CDT1, C1QBP, RPSA, SMARCD1, NONO, MYBBP1A, PHB2, G3BP1, TTLL12, POP7, MRPS34, SEPHS1, GINS2,
TWNK, MCM4, HNRNPA2B1, SRRT, ALYREF, PDCD11, SYNCRIP, GMNN, ESPL1, PGAM5, CCDC86, RAN, SHMT2, EIF5A, NOC2L, NME1, TEAD4, ZMYND19, SMARCC1, PCNA, SRSF1, TOMM40, EIF4G1, RPS10, PRPS1
